microRNA set: transmembrane receptor protein tyrosine kinase adaptor activity (GO:0005068)
Species: Homo sapiens
Database: miEAA, GO Annotations indirect mature

microRNAs (275):
hsa-miR-222-3p, hsa-miR-329-3p, hsa-miR-6507-5p, hsa-miR-583, hsa-miR-892c-3p, hsa-miR-10a-3p, hsa-miR-106a-3p, hsa-miR-29a-3p, hsa-miR-6860, hsa-miR-6838-5p, hsa-miR-122b-5p, hsa-miR-4524a-5p, hsa-miR-6742-3p, hsa-miR-384, hsa-miR-365a-3p, hsa-miR-3654, hsa-miR-1303, hsa-miR-6773-3p, hsa-miR-192-5p, hsa-miR-7-5p, hsa-miR-519b-3p, hsa-miR-4643, hsa-miR-3663-5p, hsa-miR-766-3p, hsa-miR-3646,
hsa-miR-486-5p, hsa-miR-378a-5p, hsa-miR-6165, hsa-miR-4315, hsa-miR-218-5p, hsa-miR-4530, hsa-miR-1248, hsa-miR-8485, hsa-miR-411-5p, hsa-miR-19b-3p, hsa-miR-6826-3p, hsa-miR-32-5p, hsa-miR-4524b-5p, hsa-miR-5704, hsa-miR-215-3p, hsa-miR-3159, hsa-miR-23a-3p, hsa-miR-4755-3p, hsa-miR-302a-5p, hsa-miR-4480, hsa-miR-1236-3p, hsa-miR-106b-5p, hsa-miR-101-3p, hsa-miR-4317, hsa-miR-1243,
hsa-miR-646, hsa-miR-105-5p, hsa-miR-215-5p, hsa-miR-452-5p, hsa-miR-302c-3p, hsa-miR-1285-3p, hsa-miR-16-5p, hsa-miR-3662, hsa-miR-4497, hsa-miR-503-5p, hsa-miR-3120-5p, hsa-miR-5589-3p, hsa-miR-5187-3p, hsa-miR-3658, hsa-miR-124-3p, hsa-miR-141-3p, hsa-miR-4789-5p, hsa-miR-4653-3p, hsa-miR-15b-5p, hsa-miR-497-5p, hsa-miR-3160-5p, hsa-miR-1237-3p, hsa-miR-519c-3p, hsa-miR-128-3p, hsa-miR-4781-3p,
hsa-miR-4716-5p, hsa-miR-3529-3p, hsa-miR-519a-3p, hsa-miR-218-2-3p, hsa-miR-3187-5p, hsa-miR-4793-5p, hsa-miR-628-5p, hsa-miR-6875-3p, hsa-miR-6867-5p, hsa-miR-6888-3p, hsa-miR-106a-5p, hsa-miR-6801-5p, hsa-miR-623, hsa-miR-5680, hsa-miR-1276, hsa-miR-20b-5p, hsa-miR-526b-3p, hsa-miR-874-5p, hsa-miR-6744-5p, hsa-miR-223-5p, hsa-miR-6074, hsa-miR-193b-5p, hsa-miR-645, hsa-miR-1285-5p, hsa-miR-548e-5p,
hsa-miR-4796-5p, hsa-miR-152-3p, hsa-miR-190a-3p, hsa-miR-6887-3p, hsa-miR-3155b, hsa-miR-1343-3p, hsa-miR-1277-5p, hsa-miR-6852-5p, hsa-miR-6832-3p, hsa-miR-21-5p, hsa-miR-376c-3p, hsa-miR-4778-3p, hsa-miR-19a-3p, hsa-miR-4780, hsa-miR-6721-5p, hsa-miR-501-3p, hsa-miR-20a-5p, hsa-miR-6512-3p, hsa-miR-1185-1-3p, hsa-miR-26b-5p, hsa-miR-4676-3p, hsa-miR-1-3p, hsa-miR-29b-3p, hsa-miR-204-5p, hsa-miR-30c-5p,
hsa-miR-4255, hsa-miR-4652-3p, hsa-miR-363-3p, hsa-miR-27b-3p, hsa-miR-1202, hsa-miR-142-3p, hsa-miR-6885-3p, hsa-miR-519d-3p, hsa-miR-431-5p, hsa-miR-221-3p, hsa-miR-576-3p, hsa-miR-5587-5p, hsa-miR-6846-3p, hsa-miR-3163, hsa-miR-4743-3p, hsa-miR-3155a, hsa-miR-6071, hsa-miR-423-3p, hsa-miR-302a-3p, hsa-miR-429, hsa-miR-380-5p, hsa-miR-4661-5p, hsa-miR-5006-5p, hsa-miR-335-5p, hsa-miR-484,
hsa-miR-6131, hsa-miR-6848-3p, hsa-miR-6849-3p, hsa-miR-4778-5p, hsa-miR-367-3p, hsa-miR-129-5p, hsa-miR-5007-5p, hsa-miR-448, hsa-miR-200a-3p, hsa-miR-93-5p, hsa-miR-4796-3p, hsa-miR-15a-5p, hsa-miR-502-3p, hsa-miR-125b-5p, hsa-miR-7856-5p, hsa-miR-4311, hsa-miR-17-5p, hsa-miR-200c-3p, hsa-miR-612, hsa-miR-7158-3p, hsa-miR-3924, hsa-miR-3972, hsa-miR-218-1-3p, hsa-miR-15a-3p, hsa-miR-30b-5p,
hsa-miR-4422, hsa-miR-877-3p, hsa-let-7g-5p, hsa-miR-6843-3p, hsa-miR-767-5p, hsa-miR-6870-3p, hsa-miR-203b-3p, hsa-let-7a-5p, hsa-miR-362-3p, hsa-miR-455-5p, hsa-miR-5584-3p, hsa-miR-924, hsa-miR-3942-3p, hsa-miR-92b-3p, hsa-miR-5011-5p, hsa-miR-30d-5p, hsa-miR-1295b-3p, hsa-miR-6884-3p, hsa-miR-922, hsa-miR-548b-3p, hsa-miR-30c-2-3p, hsa-miR-4433b-3p, hsa-miR-1225-5p, hsa-miR-4275, hsa-miR-622,
hsa-miR-7703, hsa-miR-5189-5p, hsa-miR-5006-3p, hsa-miR-1289, hsa-miR-195-5p, hsa-miR-96-5p, hsa-miR-376a-3p, hsa-miR-206, hsa-miR-6805-3p, hsa-miR-197-3p, hsa-miR-5580-3p, hsa-miR-6757-3p, hsa-miR-5579-3p, hsa-miR-424-5p, hsa-miR-211-5p, hsa-miR-561-3p, hsa-miR-9-3p, hsa-miR-511-3p, hsa-miR-126-3p, hsa-miR-939-3p, hsa-miR-483-3p, hsa-miR-5582-5p, hsa-miR-200b-3p, hsa-miR-603, hsa-miR-542-3p,
hsa-miR-7157-5p, hsa-miR-107, hsa-miR-148a-3p, hsa-miR-4755-5p, hsa-miR-30a-5p, hsa-miR-6783-3p, hsa-miR-3941, hsa-miR-338-3p, hsa-miR-186-5p, hsa-miR-4326, hsa-miR-3940-3p, hsa-miR-487a-3p, hsa-miR-1185-2-3p, hsa-miR-4717-5p, hsa-miR-5691, hsa-miR-6868-3p, hsa-miR-6777-3p, hsa-miR-508-5p, hsa-miR-6720-5p, hsa-miR-92a-3p, hsa-miR-483-5p, hsa-miR-31-3p, hsa-miR-6832-5p, hsa-miR-25-3p, hsa-miR-590-5p,
hsa-miR-4310, hsa-miR-6828-3p, hsa-miR-452-3p, hsa-miR-361-3p, hsa-miR-6835-3p, hsa-miR-340-5p, hsa-miR-103a-3p, hsa-miR-5189-3p, hsa-miR-3120-3p, hsa-miR-155-5p, hsa-miR-143-3p, hsa-miR-3149, hsa-miR-4793-3p, hsa-miR-500a-3p, hsa-miR-145-5p, hsa-miR-23b-3p, hsa-miR-196a-5p, hsa-miR-466, hsa-miR-30e-5p, hsa-miR-4327, hsa-miR-4789-3p, hsa-miR-563, hsa-let-7f-2-3p, hsa-miR-144-3p, hsa-miR-4777-3p
